# amine transport

Organism: Rattus norvegicus
Source: Gene Ontology annotations
Aspect: biological process
Evidence codes: IDA direct assay; IEA electronic annotation; ISO sequence orthology

The directed movement of amines, including polyamines, organic compounds containing one or more amino groups, into, out of or within a cell, or between cells, by means of some agent such as a transporter or pore.

Genes annotated directly (3):
- Aqp9 (aquaporin 9): involved in, IDA PMID:9733774
- Slc22a16 (solute carrier family 22 member 16): involved in, IEA
- Slc22a2 (solute carrier family 22 member 2): involved in, ISO

Further genes annotated to more specific terms (10):
Slc44a2, Slc44a1, Slc18a2, Ddc, Aqp8, Th, Flvcr2, Flvcr1, Slc18a1, Rhag

Identifier: GO:0015837
Parent terms: is a nitrogen compound transport
Child terms with annotated genes: aminergic neurotransmitter loading into synaptic vesicle (4); methylammonium transport (2); ethanolamine transport (4)
